Crithidia fasciculata: curated Gene Ontology annotations
Source: UniProt-GOA
Evidence codes: EXP inferred from experiment; IDA direct assay; ISS sequence or structural similarity; TAS traceable author statement

DNA binding (molecular function, GO:0003677)
- KAP4 (Kinetoplast-associated protein 1): enables, IDA PMID:8552084; enables, IDA PMID:9719509
- KAP2-2 (kinetoplast-associated protein 2-2): enables, IDA PMID:8552084
- KAP3 (kinetoplast-associated protein 3): enables, IDA PMID:8552084
- KAP2-1 (kinetoplast-associated protein 2-1): enables, IDA PMID:8552084

RNA polymerase II CTD heptapeptide repeat kinase activity (molecular function, GO:0008353)
- CRK2 (Cyclin-dependent kinase 2 homolog): enables, ISS

inosine nucleosidase activity (molecular function, GO:0047724)
- IUNH (Inosine-uridine preferring nucleoside hydrolase): enables, EXP PMID:1939115

phosphoglycerate kinase activity (molecular function, GO:0004618)
- PGKC (Phosphoglycerate kinase, glycosomal): enables, ISS
- PGKA (Phosphoglycerate kinase, glycosomal): enables, ISS
- PGKB (Phosphoglycerate kinase, cytosolic): enables, ISS

protein serine kinase activity (molecular function, GO:0106310)
- CRK2: enables, ISS

single-stranded DNA binding (molecular function, GO:0003697)
- RPA1 (Replication factor A 51 kDa subunit): enables, ISS

thymine dioxygenase activity (molecular function, GO:0050341)
- JBP1 (Thymine dioxygenase JBP1): enables, ISS

transaminase activity (molecular function, GO:0008483)
- Q964F2 (Aminotransferase class I/classII large domain-containing protein): enables, TAS

uridine nucleosidase activity (molecular function, GO:0045437)
- IUNH: enables, EXP PMID:1939115

DNA replication factor A complex (cellular component, GO:0005662)
- RPA1: part of, ISS

cytoplasm (cellular component, GO:0005737)
- CRK2: located in, ISS

cytosol (cellular component, GO:0005829)
- Q964F2: located in, TAS

kinetoplast (cellular component, GO:0020023)
- KAP4: located in, IDA PMID:8446592; located in, IDA PMID:8552084; located in, IDA PMID:9719509
- KAP2-2: located in, IDA PMID:8552084; located in, IDA PMID:8446592
- KAP3: located in, IDA PMID:8552084; located in, IDA PMID:8446592
- KAP2-1: located in, IDA PMID:8446592; located in, IDA PMID:8552084

mitochondrial matrix (cellular component, GO:0005759)
- KAP4: located in, IDA PMID:8552084; located in, EXP PMID:8446592

nucleus (cellular component, GO:0005634)
- RPA1: located in, ISS

DNA replication (biological process, GO:0006260)
- RPA1: involved in, ISS

L-methionine cycle (biological process, GO:0033353)
- Q964F2: involved in, TAS
